Disease: adenoid hypertrophy
Species: Homo sapiens
Database: Rat Genome Database disease ontology annotations
Description: An upper respiratory tract disease characterized by the unusual growth of the adenoid tonsil; has symptom snoring, has symptom hyponasality, has symptom otitis media with effusion, has symptom mouth breathing.
Identifier: DOID:0060311
Synonyms: adenoidal hypertrophy; enlarged adenoids
Parent terms: is a upper respiratory tract disease
Evidence codes: ISO sequence orthology

Genes annotated directly (6):
- IL13 (interleukin 13): treatment, ISO PMID:38572767
- IL17A (interleukin 17A): treatment, ISO PMID:38572767
- IL4 (interleukin 4): treatment, ISO PMID:38572767
- RNASE3 (ribonuclease A family member 3): treatment, ISO PMID:38572767
- TGFB1 (transforming growth factor beta 1): treatment, ISO PMID:38572767
- TNF (tumor necrosis factor): treatment, ISO PMID:38572767
